LAMIVUDINE
Homo sapiens, Harmonizome dataset DGIdb Drug Targets 2026

Link: https://dgidb.org/results?searchType=drug&searchTerms=LAMIVUDINE
Set type: drug
Association: protein-drug associations by data aggregation and curation
Measurement: association by data aggregation

Genes (23):
CHPT1, PGK1, PCYT2, PCYT1A, HPRT1, NT5C, CMPK1, ENOSF1, NME1, NME2, SLC22A3, APOA1, ABCC3, DCK, LEP, MMP1, OCA2, ABCC4, ABCC1, ABCC2, PTH, HLA-B, ABCG2
